KRIT1 (Homo sapiens): relations recorded in curated interaction databases

KRIT1 interacts with AGO2 (BioGRID) [PMID 32414810]; ARF6 (BioGRID) [PMID 34079125]; CCM2 (IntAct/DIP/BioGRID) [PMID 17657516, 23007647, 25525273, 25814554, 25910212, 27027284 and 2 more]; DAPK1 (BioGRID) [PMID 12911633]; FAS (BioGRID) [PMID 14594800]; HEG1 (IntAct/BioGRID) [PMID 23007647, 28514442, 33961781]; ITGB1BP1 (BIND/IntAct/BioGRID/HPRD) [PMID 11741838, 11854171, 25814554, 25910212, 28514442, 33961781]; ITPR3 (BioGRID) [PMID 35271311]; KRAS (BioGRID) [PMID 34079125]; LAMP3 (BioGRID) [PMID 34079125]; NXF1 (BioGRID) [PMID 22658674]; PDCD10 (IntAct/DIP) [PMID 17657516, 27027284]; PIK3C3 (BioGRID) [PMID 12925680]; PIK3R4 (BioGRID) [PMID 12925680]; PLCB1 (BioGRID) [PMID 12821674]; PLCB3 (BioGRID) [PMID 12821674]; PTGES3 (BioGRID) [PMID 33961781, 35271311]; RAB11A (BioGRID) [PMID 34079125]; RAB2A (BioGRID) [PMID 34079125]; RAB35 (BioGRID) [PMID 34079125]; RAC1 (BioGRID) [PMID 31871319]; RAC2 (BioGRID) [PMID 31871319]; RAC3 (BioGRID) [PMID 31871319]; RAP1A (IntAct/BioGRID/HPRD) [PMID 9285558, 23007647]; RAP1B (BioGRID) [PMID 22577140].
KRIT1 interacts with RCHY1 (BioGRID) [PMID 17568776]; RGS4 (BioGRID) [PMID 10747990]; RHOA (BioGRID) [PMID 31871319]; RHOB (BioGRID) [PMID 31871319]; RHOC (BioGRID) [PMID 31871319]; RHOD (BioGRID) [PMID 31871319]; RHOF (BioGRID) [PMID 31871319]; RHOJ (BioGRID) [PMID 31871319]; SLC34A2 (IntAct/BioGRID) [PMID 28514442, 33961781]; SMURF2 (BioGRID) [PMID 33961781]; SNIP1 (BioGRID) [PMID 35945219]; TIAM1 (IntAct) [PMID 35914814]; TLNRD1 (BioGRID) [PMID 33961781]; TRIM67 (BioGRID) [PMID 36215168]; TRPV4 (BioGRID) [PMID 12724311]; UBE2K (IntAct/BioGRID) [PMID 32296183]; UBFD1 (IntAct/BioGRID) [PMID 28514442, 33961781].
KRIT1 is in a complex with CCM2 (IntAct/CORUM) [PMID 14681455, 16037064, 25825518]; HEG1 (CORUM) [PMID 23814056]; ITGB1BP1 (IntAct/CORUM) [PMID 14681455, 16037064, 17916086, 23317506]; MAP3K3 (CORUM) [PMID 16037064]; PDCD10 (IntAct) [PMID 14681455, 25825518]; RAP1A (CORUM) [PMID 17916086]; RAP1B (CORUM) [PMID 23814056].